spindle pole centrosome
Homo sapiens, Harmonizome dataset COMPARTMENTS Curated Protein Localization Evidence Scores

A centrosome from which one pole of a mitotic or meiotic spindle is organized. (Gene Ontology, GO_0031616)

Set type: cellular component
Association: protein-cellular component associations by integrating evidence from manual literature curation
Measurement: association by literature curation

Genes (8):
- DLGAP5 (DLG associated protein 5)
- TBCCD1 (TBCC domain containing 1)
- NPM1 (nucleophosmin 1)
- NDE1 (nudE neurodevelopment protein 1)
- AURKA (aurora kinase A)
- ROCK2 (Rho associated coiled-coil containing protein kinase 2)
- CEP250 (centrosomal protein 250)
- NUBP2 (NUBP iron-sulfur cluster assembly factor 2, cytosolic)
